pituitary adenylate cyclase-activating polypeptide receptor activity
Homo sapiens, Gene Ontology annotations

A G protein-coupled receptor that interacts with pituitary adenylate cyclase-activating polypeptide.

Identifier: GO:0001634
Synonyms: PACAP receptor; pituitary adenylate cyclase activating polypeptide receptor; pituitary adenylate cyclase activating protein receptor activity; pituitary adenylyl cyclase activating protein receptor activity
Parent terms: is a G protein-coupled receptor activity
Aspect: molecular function
Evidence codes: IDA direct assay; IMP mutant phenotype

Genes annotated directly (3):
- ADCYAP1R1 (ADCYAP receptor type I): enables, IDA (has input GNAS; part of adenylate cyclase-activating G protein-coupled receptor signaling pathway) PMID:32004469; IDA PMID:36385145
- VIPR1 (vasoactive intestinal peptide receptor 1): enables, IDA (part of adenylate cyclase-activating G protein-coupled receptor signaling pathway; has input GNAS) PMID:36385145
- VIPR2 (vasoactive intestinal peptide receptor 2): enables, IMP PMID:35477937
